GO term: type II oncostatin-M receptor complex
Species: Bos taurus
Database: Gene Ontology annotations
Description: A heterodimeric receptor for the cytokine LIF (leukemia inhibitory factor). In humans the receptor complex is made up of the gene products gp130 and LIFR.
Identifier: GO:0140370
Synonyms: leukemia inhibitory factor receptor complex
Parent terms: is a plasma membrane signaling receptor complex
Aspect: cellular component
Evidence codes: IEA electronic annotation

Genes annotated directly (2):
- IL6ST (interleukin 6 cytokine family signal transducer): part of, IEA
- LIFR (LIF receptor subunit alpha): part of, IEA
